Drugs and their targets in the Therapeutic Target Database (DSigDB)
Organism: Homo sapiens

triamcinolone: drug s of SERPINA6
beclomethasone: drug s of SERPINA6
paramethasone: drug s of SERPINA6
RIMEXOLONE: drug s of SERPINA6
FLUOCINOLONE ACETONIDE: drug s of SERPINA6
flurandrenolide: drug s of SERPINA6
Heparin pentasaccharide: inhibitor of SERPINC1
2-Propenoicacid, 3-phenyl-: drug s of SERPIND1, SERPINC1; cofactor of SERPINC1
CHEMBL40180: inhibitor of SERPINE1
sideroxylonal C: inhibitor of SERPINE1
sideroxylonal A: inhibitor of SERPINE1
sideroxylonal B: inhibitor of SERPINE1
AR-HO29953XX: inhibitor of SERPINE1
AdPEDR: inhibitor of SERPINF1; drug s of SERPINF1
CGP-57380: inhibitor of SGK1, AURKB, LCK
Mimosine: inhibitor of SHMT2
SR 31742A: drug s of SIGMAR1
NE 100: antagonist of SIGMAR1; drug s of SIGMAR1
SureCN466934: antagonist of SIGMAR1; drug s of SIGMAR1
Rimcazole: antagonist of SIGMAR1; drug s of SIGMAR1
Levomethorphan: agonist of SIGMAR1; drug s of SIGMAR1
AC1OCFD2: drug s of SIGMAR1
UNII-BGU9MZ2G30: drug s of SIGMAR1
Dimemorfan (INN): agonist of SIGMAR1
TOLRESTAT: inhibitor of AKR1A1, AKR1B1; drug s of SIGMAR1
meta-sirtinol: inhibitor of SIRT1
resveratrol: drug s of SIRT1
para-sirtinol: inhibitor of SIRT1
ST50987740: inhibitor of SIRT1
CHEMBL112265: inhibitor of SIRT1
(R)-sirtinol: inhibitor of SIRT1
Flutimide: activator of SIRT1; drug s of SIRT1
(S)-sirtinol: inhibitor of SIRT1
cambinol: inhibitor of SIRT1
furosemide: drug s of SLC12A1; blocker of SLC12A1
bumetanide: drug s of SLC12A1; blocker of SLC12A1
Torasemide: drug s of SLC12A1; blocker of SLC12A1
trichlormethiazide: drug s of SLC12A1; blocker of SLC12A1
ETHACRYNIC ACID: drug s of SLC12A1; blocker of SLC12A1
methyclothiazide: drug s of SLC12A1; blocker of SLC12A1
